# pneumothorax

Organism: Homo sapiens
Source: Harmonizome dataset DISEASES Text-mining Gene-Disease Association Evidence Scores
Set type: disease
Association: gene-disease associations from automated text-mining of biomedical literature
Measurement: association by text-mining

Genes (161):
FLCN, FNIP2, FNIP1, PPCS, TEF, COL3A1, SLCO6A1, WNT10A, SCAND1, TSC2, BET1, MAP1LC3C, ALB, FLNC, IGH, ARR3, FXYD1, PGRMC1, GNRH1, MTOR, PDLIM7, LY96, AOPEP, GRAP, PER1,
FBN1, CFTR, WDR13, LBR, CYS1, PRSS30P, B4GALT5, PPP3R1, NOTCH1, TTN, TSC1, FBXL15, BMP2K, NPW, TUBE1, ERAS, PPARGC1B, CD4, CTSC, CHD3, KLHL27, ABCG4, SFTPD, PMF1, TES,
SPAG1, ADAM2, UNG, PGR, IFI44, NTS, PDZD4, TRAPPC9, PPT1, ATP12A, ATP4A, PTPRE, TTC34, BIN2, SLC6A11, F3, GNPTAB, PLA2G2D, GPANK1, DNASE1, CYGB, DCSTAMP, PER2, AHSP, WRAP73,
AVP, HBA2, SFTPB, SERPINA1, AMD1, SPA17, RERE, AURKAIP1, BLVRA, UST, FGG, HIF3A, DYNLRB1, IGLV5-52, CALB2, ADA, ZMYND10, SMTNL1, SGO1, RORA, RHOA, NF1, NALF2, XRCC6, PLCE1,
ULK1, SMOX, CD34, TPO, FBLN5, LARS1, CDAN1, CHST14, CD68, ACOT13, PRTN3, ELANE, PDPN, BLOC1S6, CRP, FHL1, IGLV3-9, ACE, FOXD3, GABARAP, THEM4, POMC, VEGFD, PAOX, GOT1,
CDK11A, TFEB, MMD, PIM2, HSF4, JMJD6, EED, ACOT7, ECI1, SMUG1, UBAP1, BTNL2, GOT2, SETD2, F2, CD6, GBE1, PTGER4, CXCL8, FGR, SLC26A3, BIN1, SARS1, NOVA2, F13A1,
SLC7A11, CLCNKB, SP100, SETD1A, BDKRB2, PTH, TGFB2, HES5, TNNT2, SST, IL2
